Relations of Homo sapiens COX4I2 in curated interaction databases, through Pathway Commons

COX4I2 interacts with APP (BioGRID) [PMID 21832049]; ATP1A3 (BioGRID) [PMID 33961781]; COA3 (BioGRID) [PMID 23362268]; COX5A (BioGRID) [PMID 33961781]; COX6A1 (BioGRID) [PMID 33961781]; COX6B1 (BioGRID) [PMID 33961781]; COX6C (BioGRID) [PMID 33961781]; COX7A2L (BioGRID) [PMID 33961781]; CYCS (BioGRID/HPRD) [PMID 1309738, 6088481, 10683230, 11737208]; DCUN1D5 (BioGRID) [PMID 33961781]; FAM209A (BioGRID) [PMID 33961781]; GOLGB1 (IntAct/BioGRID) [PMID 30021884]; H2BC12L (IntAct/BioGRID) [PMID 30021884]; H2BC9 (IntAct/BioGRID) [PMID 30021884]; KDM8 (BioGRID) [PMID 33961781]; LRRC41 (BioGRID) [PMID 33961781]; MT-CO1 (BioGRID) [PMID 33961781]; MTHFR (BioGRID) [PMID 33961781]; PIGA (BioGRID) [PMID 33961781]; RSPRY1 (BioGRID) [PMID 33961781]; SACM1L (BioGRID) [PMID 33961781]; TRPC4AP (BioGRID) [PMID 33961781]; UQCRB (BioGRID) [PMID 33961781]; UQCRQ (BioGRID) [PMID 33961781].